Organism: Arabidopsis thaliana
Source: Gene Ontology annotations
Aspect: biological process
Evidence codes: IBA biological aspect of ancestor; IDA direct assay

Genes annotated directly (1):
- RKP (uncharacterized protein): involved in, IDA (has input KRP2) PMID:19000158

Genes annotated directly: involved in, IBA (7):
AT1G55830, AT3G03160, AT3G07190, AT3G17780, AT3G20450, AT5G17190, AT5G48660

Further genes annotated to more specific terms (13):
CDC20.4, AT5G41560, AT5G27945, AT5G18650, CDC20.5, CCS52A2, AT4G17410, CDC20.1, FZR3, CDC20.3, DET1, CDC20.2, FZR2

GO term: positive regulation of ubiquitin-dependent protein catabolic process
Any process that activates or increases the frequency, rate or extent of ubiquitin-dependent protein catabolic process.
Identifier: GO:2000060
Parent terms: is a positive regulation of protein catabolic process; is a regulation of ubiquitin-dependent protein catabolic process
Regulates: positively regulates ubiquitin-dependent protein catabolic process
Child terms with annotated genes: positive regulation of proteasomal ubiquitin-dependent protein catabolic process (13)
